Organism: Homo sapiens
Source: Probes & Drugs

Targets (4):
- CYP2C9 (cytochrome P450 family 2 subfamily C member 9): biochemical pActivity 6.05
- CYP3A4 (cytochrome P450 family 3 subfamily A member 4): biochemical pActivity 5.05
- DDIT3 (DNA damage inducible transcript 3): biochemical pActivity 5.34
- RORC (RAR related orphan receptor C): biochemical pActivity 4.8

Compound: PD231560
